Organism: Arabidopsis thaliana
Source: Gene Ontology annotations
Aspect: biological process
Evidence codes: IDA direct assay; IMP mutant phenotype

Genes annotated directly (4):
- GSTU20 (glutathione S-transferase TAU 20): involved in, IMP PMID:17220357
- JAR1 (Auxin-responsive GH3 family protein): involved in, IMP PMID:17220357
- HT1 (Protein kinase superfamily protein): involved in, IDA PMID:26192339
- ABCI8 (ATP binding cassette protein 1): acts upstream of or within, IMP PMID:11156608

Further genes annotated to more specific terms (51):
NF-YC3, AT5G52660, AT2G15260, AT1G02330, EID1, NF-YC4, BEE1, PTAC12, BBX19, AT5G63080, SMP2, AT4G33780, CUL4, CIP4, NF-YC1, UAP56a, MYB30, UAP56b, COP8, AT2G16365, RFI2, PIL5, STO, DRT111, SPA1,
BBX28, TCP2, AT5G63440, CAM7, AT4G34550, NF-YC9, LCL1, HDA15, XCT, BZS1, AT5G06550, AT4G13490, STH, AT1G10390, HY5, SHW1, AT4G31200, ATAF2, RVE8, BIM1, FUS9, RRC1, HYH, BBX18, COL3,
CRY1

GO term: regulation of response to red or far red light
Any process that modulates the frequency, rate or extent of response to red or far red light.
Identifier: GO:2000030
Parent terms: is a regulation of response to stimulus
Regulates: regulates response to red or far red light
Child terms with annotated genes: regulation of photomorphogenesis (42); regulation of red or far-red light signaling pathway (7); regulation of shade avoidance (5)
